Gene list: aphthous stomatitis
Species: Homo sapiens
Database: Harmonizome dataset DISEASES Text-mining Gene-Disease Association Evidence Scores
Description: A stomatitis characterized by the repeated formation of benign and non-contagious mouth ulcers. (Human Disease Ontology, DOID_9663)
Set type: disease
Association: gene-disease associations from automated text-mining of biomedical literature
Measurement: association by text-mining

Genes (55):
- HLA-B (major histocompatibility complex, class I, B)
- MVK (mevalonate kinase)
- FAP (fibroblast activation protein alpha)
- MEFV (MEFV innate immunity regulator, pyrin)
- CD79A (CD79a molecule)
- TNFRSF1A (TNF receptor superfamily member 1A)
- ICAM5 (intercellular adhesion molecule 5)
- C9 (complement C9)
- TXK (TXK tyrosine kinase)
- HSPD1 (heat shock protein family D (Hsp60) member 1)
- HSPB7 (heat shock protein family B (small) member 7)
- NLRP3 (NLR family pyrin domain containing 3)
- CD4 (CD4 molecule)
- SPAG7 (sperm associated antigen 7)
- MTOR (mechanistic target of rapamycin kinase)
- IL1RN (interleukin 1 receptor antagonist)
- TNF (tumor necrosis factor)
- IL18RAP (interleukin 18 receptor accessory protein)
- MINK1 (misshapen like kinase 1)
- C1QB (complement C1q B chain)
- CRP (C-reactive protein)
- CXCL10 (C-X-C motif chemokine ligand 10)
- IL10 (interleukin 10)
- CD72 (CD72 molecule)
- CAT (catalase)
- PSTPIP1 (proline-serine-threonine phosphatase interacting protein 1)
- GPX5 (glutathione peroxidase 5)
- GPX4 (glutathione peroxidase 4)
- EVL (Enah/Vasp-like)
- GPX1 (glutathione peroxidase 1)
- AIM2 (absent in melanoma 2)
- NOL3 (nucleolar protein 3)
- LYZ (lysozyme)
- CYP4V2 (cytochrome P450 family 4 subfamily V member 2)
- SLC18A3 (solute carrier family 18 member A3)
- HLA-A (major histocompatibility complex, class I, A)
- IL1B (interleukin 1 beta)
- TNFRSF1B (TNF receptor superfamily member 1B)
- HGS (hepatocyte growth factor-regulated tyrosine kinase substrate)
- CCR5 (C-C motif chemokine receptor 5)
- RDH11 (retinol dehydrogenase 11)
- CD8B (CD8 subunit beta)
- HLA-C (major histocompatibility complex, class I, C)
- KCNAB2 (potassium voltage-gated channel subfamily A regulatory beta subunit 2)
- IFNA1 (interferon alpha 1)
- S100A12 (S100 calcium binding protein A12)
- RBPJ (recombination signal binding protein for immunoglobulin kappa J region)
- SOD2 (superoxide dismutase 2)
- PON1 (paraoxonase 1)
- DSG3 (desmoglein 3)
- LPO (lactoperoxidase)
- ATR (ATR checkpoint kinase)
- TLR1 (toll like receptor 1)
- OR10T2 (olfactory receptor family 10 subfamily T member 2)
- HLA-E (major histocompatibility complex, class I, E)
